Organism: Mus musculus (genes given as human orthologs)
Source: Harmonizome dataset MPO Gene-Phenotype Associations
Set type: phenotype
Association: gene-phenotype associations from phenotyping studies of knockout mice
Measurement: association by various assays depending on phenotype

Genes (53):
- ADGRG6 (adhesion G protein-coupled receptor G6)
- AKAP13 (A-kinase anchoring protein 13)
- ANKRD17 (ankyrin repeat domain 17)
- BMP10 (bone morphogenetic protein 10)
- BTAF1 (B-TFIID TATA-box binding protein associated factor 1)
- CALR (calreticulin)
- CSNK2A1 (casein kinase 2 alpha 1)
- DLL4 (delta like canonical Notch ligand 4)
- FADD (Fas associated via death domain)
- FGF16 (fibroblast growth factor 16)
- FOXH1 (forkhead box H1)
- GATA5 (GATA binding protein 5)
- GRK2 (G protein-coupled receptor kinase 2)
- GYS1 (glycogen synthase 1)
- ITGAV (integrin subunit alpha V)
- JARID2 (jumonji and AT-rich interaction domain containing 2)
- JMJD6 (jumonji domain containing 6, arginine demethylase and lysine hydroxylase)
- JUP (junction plakoglobin)
- KDM6A (lysine demethylase 6A)
- LATS2 (large tumor suppressor kinase 2)
- MAP3K3 (mitogen-activated protein kinase kinase kinase 3)
- MAPK7 (mitogen-activated protein kinase 7)
- MECOM (MDS1 and EVI1 complex locus)
- MED1 (mediator complex subunit 1)
- MED24 (mediator complex subunit 24)
- MEF2C (myocyte enhancer factor 2C)
- MEGF8 (multiple EGF like domains 8)
- MEN1 (menin 1)
- MOSPD3 (motile sperm domain containing 3)
- MYCN (MYCN proto-oncogene, bHLH transcription factor)
- MYL7 (myosin light chain 7)
- NCOA6 (nuclear receptor coactivator 6)
- NODAL (nodal growth differentiation factor)
- NOTCH1 (notch receptor 1)
- NRG1 (neuregulin 1)
- PDCD10 (programmed cell death 10)
- PDLIM3 (PDZ and LIM domain 3)
- PKP2 (plakophilin 2)
- RBP4 (retinol binding protein 4)
- RBPJ (recombination signal binding protein for immunoglobulin kappa J region)
- RXRA (retinoid X receptor alpha)
- SHC1 (SHC adaptor protein 1)
- SLC8A1 (solute carrier family 8 member A1)
- SMYD1 (SET and MYND domain containing 1)
- TEAD1 (TEA domain transcription factor 1)
- TGFB2 (transforming growth factor beta 2)
- TGFBR3 (transforming growth factor beta receptor 3)
- TTN (titin)
- TXNRD2 (thioredoxin reductase 2)
- UBP1 (upstream binding protein 1)
- WASF2 (WASP family member 2)
- WNK1 (WNK lysine deficient protein kinase 1)
- ZFP36L1 (ZFP36 like 1 zinc finger CCCH-type)

Gene set: myocardial trabeculae hypoplasia
underdevelopment or reduced size of the supporting bundles of muscular fibers lining the walls of the heart, usually due to a reduced number of cells (Mammalian Phenotype Ontology, MP_0010503)
Link: http://www.informatics.jax.org/searches/Phat.cgi?id=MP:0010503
